# regulation of retrograde transport, endosome to Golgi

Organism: Rattus norvegicus
Source: Gene Ontology annotations
Aspect: biological process
Evidence codes: IEA electronic annotation; IMP mutant phenotype; ISO sequence orthology

Any process that modulates the frequency, rate or extent of retrograde transport, endosome to Golgi.

Genes annotated directly (4):
- Rab29 (RAB29, member RAS oncogene family): involved in, IMP PMID:23395371
- Usp7 (ubiquitin specific peptidase 7): involved in, ISO
- Lrrk2 (leucine-rich repeat kinase 2): involved in, IEA; ISO
- Atp9a (ATPase phospholipid transporting 9A): involved in, ISO

Further genes annotated to more specific terms (2):
Eipr1, Arfip1

Identifier: GO:1905279
Synonyms: regulation of retrograde (endosome to Golgi) transport
Parent terms: is a regulation of intracellular transport; is a regulation of vesicle-mediated transport
Regulates: regulates retrograde transport, endosome to Golgi
Child terms with annotated genes: negative regulation of retrograde transport, endosome to Golgi (1); positive regulation of retrograde transport, endosome to Golgi (1)
